Organism: Homo sapiens
Source: miEAA, miRPathDB Reactome mature

microRNAs (8):
- hsa-miR-2114-5p
- hsa-miR-21-5p
- hsa-miR-6878-5p
- hsa-miR-146a-5p
- hsa-miR-6760-5p
- hsa-miR-146b-5p
- hsa-miR-548e-5p
- hsa-miR-222-3p

microRNA set: IRAK1 recruits IKK complex upon TLR7/8 or 9 stimulation
